Gene list: CL40
Species: Homo sapiens
Database: Harmonizome dataset CCLE Cell Line Gene Mutation Profiles
Description: cell line derived from large_intestine (Cancer Cell Line Encyclopedia)
Set type: cell line
Association: gene-cell line associations by mutation of gene in cell line
Measurement: gene mutation by hybrid capture sequencing

Genes (73):
MAML3, ABL2, PDCD11, TTN, SPEG, ROBO2, NR1H2, LATS1, MAP2K7, TRIM33, NCAM1, FLCN, DSTYK, FMN2, FUS, ZAP70, MN1, MAK, CNTN6, GRK3, EML4, ARHGAP26, EPHA6, ARHGAP29, PMS1,
KMT2C, LDLR, ETV1, NEK3, NAV3, PRDM16, AMER1, LRGUK, STK31, ADAM17, ZFYVE9, NUMA1, TP63, MAP3K13, MLLT3, HERC2, MAP3K14, APC, TCF21, CHD1, ALPK2, PIK3CA, CACNB2, TP53, TGFB2,
RIMS2, CEP43, CSMD3, RARB, MAP3K1, PREX2, VEGFC, HMGA2, GUCY2C, PDK4, DNMT3B, TRPM8, ILK, RECQL4, TRPS1, KRAS, GRIA3, ADAM28, NPR1, CLTCL1, NCOA2, BMPR2, NFIA
